# KU1919

Organism: Homo sapiens
Source: Harmonizome dataset CCLE Cell Line Gene Expression Profiles
Set type: cell line
Association: gene-cell line associations by differential expression of gene across cell lines
Measurement: gene expression by microarray

disease: carcinoma, transitional cell (Cell Line Ontology, CLO_0007123)

High expression (232):
MS4A12, CFAP57, PPP6R3, SPG7, PRPF38B, PAK6, LRIG2, MEAK7, ANXA10, GNAI3, SLC16A1, NAA40, QRICH1, LAMC2, RAD9A, LOC100507065, CDK2AP2, PLEC, CEPT1, DNMBP, GAL3ST3, LOC100505811, STOML1, MYH15, USP4,
PTGFRN, PSRC1, GGCX, TRAPPC6B, E2F7, TM7SF3, MYEOV, PXN, ANKRD11, CLCC1, BRMS1, RFWD3, USP10, NRAS, TPCN2, SIKE1, KRT37, FLJ23867, MED24, PPP1CA, AP1G1, SF3B2, PTBP3, USP40, PITPNM1,
KRT31, NCAPD2, ATP1A1-AS1, CSDE1, ATP5PB, VAPB, RIN1, PADI3, SLITRK1, LCAT, DUSP7, MRPL11, TMEM167B, SPATS2, TMPRSS15, HSD17B3, RCE1, GPSM2, RPL3L, HPCAL4, BICD2, MBTPS1, POLD4, RAB1B, FAM110C,
NFATC2IP, ELAVL2, SLC24A1, MRPL35, BLID, VANGL1, KRT15, LOC100505782, AFAP1L2, DPP3, GDAP2, RBM4, GLG1, CIMAP1C, ARIH2, RTN3, ERCC1, PRKAR2A, KRT32, BBS4, AHCYL1, CDH3, SARS1, ITGA6, FGF11,
ZNF212, TNFRSF10D, ALDH7A1, ZDHHC17, SLC13A5, TRIM33, CATSPER1, RYK, FAABTP, SLC9A1, CDIN1, FRMD8, TOP6BL, KNL1, RPN2, TPBG, KCNK6, MRPL21, LRP5, NDUFV1, MPRIP, ZSCAN23, DYNC2I1, BCL10, PHTF1,
BCL2L10, KLRA1P, GKN1, ZFP90, CTTNBP2NL, ZDHHC7, LIMA1, CCS, PLCH2, ITGB4, ALOX12, SORT1, NCAPG2, SLC30A7, DDX20, VANGL2, CAPRIN2, TMEM40, PPFIA1, TMEM154, VAPA, SEMA4B, HTR1D, FBLIM1, DRC11,
RPRD1B, COL8A2, CTTN, IMMT, PKM, RHOD, SLC20A1, ADGRF4, KDM2A, KMT5B, TSC22D2, C6orf163, HMGA2, RACGAP1, LOC146513, DRAP1, SLCO6A1, USP39, RXRA, RFT1, MAGI3, CTSF, MAST4, MICAL2, FADD,
MMP19, SERPIND1, BTBD7, PACS1, WDR77, FAF2, DZIP3, HAS3, WDR47, TMBIM6, POFUT1, LOC400655, LHB, DCBLD2, CCNT1, TRMT2B, DRD1, LMBR1L, EPHA1, ANKRD50, HACD3, SLC41A1, OTUB1, CSF3, RNPC3,
IQGAP1, MESD, RNASE7, HNRNPK, IP6K2, PARD6G, SDC4, KCTD11, DNAAF3, IL11RA, NEMP2, OR51B5, TPX2, MIR205, KCMF1, NCBP1, PTAFR, ELOVL3, DENR, PTCD3, WDR3, ST7L, TRAF3IP2, CTSV, MGME1,
RTTN, DSN1, SPAG17, KIAA0040, MON2, TMEM168, SLC8A2

Low expression (287):
TIMCC SRP68 SNUPN SGCA SOD2 MYF6 ARL2BP DDRGK1 MAVS WDR86 DHX58 ZFHX2 ZNF213 PLOD1 SCGB2A2 RELL2 PRKRA HES7 COL2A1 GALNT17 CDH20 MAPK4 ZPR1 SPACA3 SGF29
DHRSX RAB9A LOC100131655 LOC255654 RBBP8 GIMAP6 CLEC4C ACTL7A TTC36 LOC100130815 LOC100506851 JTB CST5 OR7C1 INTS10 KLHL24 WFDC11 MLN KLK15 ENPP3 LOC100289098 LOC339807 SCGB1D2 LOC284788 MOAP1
AVL9 ECE2 RP9 CCDC97 SLC35G3 SLC9A3 CD99P1 UBE2J1 ZRSR2 SLC6A7 CCDC22 ERC2 IFI35 PEX16 APOC3 CAPS UBQLN2 NDUFAF5 WNT6 ZNF44 NT5DC4 ACP5 AQP11 TRAPPC4 ANKRD39
HBP1 ZNF709 RMST CNPPD1 NLRC3 TMEM252 ST20-AS1 LINC00589 MTNR1B SLC25A6 DPP7 IMPA1 AP4M1 SLIT2-IT1 LILRB1 MBLAC2 SPEF1 RP9P SLC2A4 LOC100130452 SLC35A1 LPAR4 SERPINA2 TNP2 NKAIN3
CBARP GPR135 WDR13 SUPT4H1 ALAS2 FOXE3 CALR3 P2RX3 SEC16B COA3 SH3TC1 RS1 TIRAP COL4A3 SULF1 GLI4 NDUFS3 PKD1 ZNF319 DMC1 B3GNT6 MRPS26 CRLS1 MAGEB1 ZNF408
THTPA TMCO2 RIT2 FUT6 SLURP1 PLEKHA3 DRC7 HINT1 LTB4R2 TARS3 SAMSN1 FRAT2 HEATR9 AMBRA1 SUPT7L NOXRED1 CST2 NKX2-1-AS1 TIMM8B GIP LOC100379224 MED19 SSTR4 SELE TMEM126B
GOLGA7 CHCHD2 PDPN CUEDC2 RFPL1S TOLLIP LINC00486 BIRC2 LYNX1 H2BW2 RBCK1 RABGGTB RASSF10 PBLD PPP2R1B QARS SRY FTSJ1 HINFP COA4 GLRA1 PGLS VTN C1QTNF7 FEZF2
APEX2 POLR3D PSORS1C3 CCDC63 CC2D2B AURKC STMN4 KLHDC2 KCNK9 CST11 RNF214 NAT2 CFAP184 LILRA5 DEAF1 LINC00305 B3GNT8 FAM120C LOC100506476 VGLL4 FABP7 C3orf36 RNF25 UXT TBC1D20
TEX26 ID2 PRAMEF11 LINC00466 LRRC31 ABCC8 OLIG1 LIM2 CRIP3 MINDY1 PCDHA5 KALRN H2BC17 HLA-DQB2 RSPO1 ZNF174 PARP9 PNMA8B CA5BP1 DES MXD4 SLC7A3 GOT1L1 CCN4 MAGIX
BET1L GJD3 LOC100506272 DISP3 LOC100130856 SIRPD SMIM10 ZFAT UCP1 SIK2 OSCAR LRRC3B ANXA13 GTPBP6 SHANK2-AS3 MYOC DLD MRGPRG-AS1 ABRACL BMP10 VPS11 OFD1 GCSAML LOC100130964 STAG3L4
RNASE11 CST1 GJD4 LRRC2 NAF1 LAMP5 ZXDB AP5Z1 MADD LRRC66 UBR3 TLR8 CCSER1 DKFZP434J0226 ZNF814 IQCF1 TMEM100 KANSL3 PLCXD1 MRO CPPED1 FFAR1 CLNS1A WDR64 SSPOP
DNAH17 SCGB2A1 MZT2B POLR3C PRDM14 ZBTB22 XKR6 NAXE MGRN1 CCNDBP1 TRAV23DV6 ATF3
